Organism: Homo sapiens
Source: miEAA, miRPathDB GO Biological process mature

microRNAs (1):
hsa-miR-452-5p

microRNA set: isoprenoid biosynthetic process
